Organism: Homo sapiens
Source: Enrichr library Jensen DISEASES Curated 2025
Set type: genes associated with a disease
Resource: http://diseases.jensenlab.org/

Genes (11):
BSND, CLCN5, CLCNKA, CLCNKB, KCNJ1, MAGED2, OCRL, SCNN1B, SCNN1G, SLC12A1, SLC12A3

Gene list: RENAL TUBULAR TRANSPORT DISEASE
